Organism: Caenorhabditis elegans
Source: Alliance of Genome Resources disease annotations
Evidence codes: IEA electronic annotation

Associated genes (1):
- dna-2 (DNA replication ATP-dependent helicase/nuclease DNA2): implicated via orthology, IEA based on DNA2 (Hsa)

Disease: isolated growth hormone deficiency type IA
An isolated growth hormone deficiency characterized by autosomal recessive inheritance of severe dwarfism with onset by 6 months of age and variable development of antibodies to growth hormone following exogenous supplementation that has material basis in null mutations in the GH1 gene on chromosome 17q23.3.
Identifier: DOID:0060873
Synonyms: ATELEIOTIC DWARFISM; IGHD1A; IGHD IA; ILLIG-type growth hormone deficiency; isolated growth hormone deficiency, autosomal recessive; Isolated growth hormone deficiency, type 1b
Parent terms: is a isolated growth hormone deficiency
